Organism: Homo sapiens
Source: Enrichr library Human Phenotype Ontology
Set type: genes associated with a phenotype
Resource: http://www.human-phenotype-ontology.org/

Genes (9):
DIS3L2 STRA6 ACVR2B CREBBP TBX1 GLI3 CRELD1 GATA6 PIK3R2

Gene list: Abnormality of the aortic arch (HP:0012303)
